Organism: Homo sapiens
Source: Alliance of Genome Resources disease annotations
Evidence codes: IAGP association of genotype and phenotype

Associated genes: implicated, IAGP (5):
- FDPS (farnesyl diphosphate synthase)
- MVD (mevalonate diphosphate decarboxylase)
- MVK (mevalonate kinase)
- PMVK (phosphomevalonate kinase)
- SLC17A9 (solute carrier family 17 member 9)

Disease: porokeratosis
A heritable disorder of faulty keratinization characterized by the proliferation of abnormal clones of KERATINOCYTES and lesions showing varying atrophic patches surrounded by an elevated, keratotic border. These keratotic lesions can progress to overt cutaneous neoplasm. Several clinical variants are recognized, including porokeratosis of Mibelli, linear porokeratosis, disseminated superficial actinic porokeratosis, palmoplantar porokeratosis, and punctate porokeratosis.
Identifier: DOID:3805
Synonyms: disseminated superficial actinic porokeratosis; linear porokeratosis; palmoplantar porokeratosis; punctate porokeratosis
Parent terms: is a keratosis; is a Genetic Skin Diseases
